Organism: Candida albicans SC5314
Source: Gene Ontology annotations
Aspect: cellular component
Evidence codes: IBA biological aspect of ancestor; ISS sequence or structural similarity

Genes annotated directly (4):
- CAALFM_C103050WA (uncharacterized protein): is active in, IBA
- CAALFM_C205050CA (glucose N-acetyltransferase): is active in, IBA
- CAALFM_C701740CA (uncharacterized protein): is active in, IBA
- MNT1 (alpha-1,2-mannosyltransferase KTR1): located in, ISS PMID:9636208

GO term: Golgi medial cisterna
The middle Golgi cisterna (or cisternae).
Identifier: GO:0005797
Synonyms: Golgi apparatus medial cisterna
Parent terms: is a Golgi cisterna
